aldose 1-epimerase activity
Escherichia coli K-12, Gene Ontology annotations

Catalysis of the reaction: alpha-D-glucose = beta-D-glucose. Also acts on L-arabinose, D-xylose, D-galactose, maltose and lactose.

Identifier: GO:0004034
Parent terms: is a racemase and epimerase activity, acting on carbohydrates and derivatives
Aspect: molecular function
Evidence codes: IBA biological aspect of ancestor; IDA direct assay; IEA electronic annotation

Genes annotated directly (3):
- galM (galactose-1-epimerase): enables, IDA PMID:4945113; IEA; IBA
- yphB (putative aldose 1-epimerase YphB): enables, IBA
- yihR (putative sulfoquinovose mutarotase YihR): enables, IBA
